abnormal distal convoluted tubule morphology
Mus musculus, Mouse Genome Informatics, Mammalian Phenotype annotations of single-gene genotypes

any structural anomaly of the convoluted portion of the duct system of the nephron between the ascending portion of the loop of Henle and the collecting duct system in the kidney cortex; it is partly responsible for the regulation of potassium, sodium, calcium, and pH through the endocrine system

Identifier: MP:0004757
Parent terms: is a abnormal renal tubule morphology
Child terms with annotated genes: dilated distal convoluted tubule (7); abnormal macula densa morphology (2)

Genes whose perturbation gives this phenotype (9):
- Arhgdia (Rho GDP dissociation inhibitor alpha): Arhgdia<tm1Ytk>/Arhgdia<tm1Ytk> PMID:10498891
- Bmp7 (bone morphogenetic protein 7): Bmp7<Tg(BCL2)114Cro>/Bmp7<Tg(BCL2)114Cro> PMID:9013703
- Clcnkb (chloride channel, voltage-sensitive Kb): Clcnkb<tm1.1Doel>/Clcnkb<tm1.1Doel> PMID:27335120
- Itga3 (integrin alpha 3): Itga3<tm1Jak>/Itga3<tm1Jak> PMID:8951069
- Klhl3 (kelch-like 3): Klhl3<tm2.1Esoh>/Klhl3<tm2.1Esoh> PMID:28052936
- Pou3f3 (POU domain, class 3, transcription factor 3): Pou3f3<tm1Tno>/Pou3f3<tm1Tno> PMID:12925600
- Psap (prosaposin): Psap<tm4.1Ggb>/Psap<tm4.1Ggb> PMID:23446636
- Slc12a3 (solute carrier family 12, member 3): Slc12a3<tm1Ges>/Slc12a3<tm1Ges> PMID:9786924
- Tfcp2l1 (transcription factor CP2-like 1): Tfcp2l1<Gt(pLSABetageo)1Sjt>/Tfcp2l1<Gt(pLSABetageo)1Sjt> PMID:17079272

Further genes annotated to more specific terms (8):
Hsd11b2, Nphp3, Wwtr1, Nphs1, Nr3c2, Ren1, Fgfr2, Bcl2
